# TBX5 (mouse)

Organism: Mus musculus
Source: Enrichr library TRANSFAC and JASPAR PWMs
Set type: genes with a predicted binding motif of a transcription factor near the promoter
Resource: http://jaspar.genereg.net/html/DOWNLOAD/

Genes (1663):
Leng1, Scn1b, Tekt2, Or4z4, Tex101, Ube2l6, Klk1b22, Yars2, Apol11a, Mrpl23, Tnfrsf1a, Myo6, Prl2c1, Inpp5b, Rab26, Gemin7, Uso1, Gpr174, Nabp2, Slc35b4, Actr1a, Acp7, Or6c69c, Cd8a, Zfp541,
Dnajc9, Pnldc1, Dcps, B3galt1, Rgs20, 3110009E18Rik, Ly6c2, 1700010I14Rik, Or2g25, Rhox3g, Pkmyt1, Tgm7, Trp53inp1, Mbd5, Dab1, Srsf4, Tut4, Spag17, Ajuba, Klhl38, Frmpd1, Golga1, Slpi, Slc35a2, Fabp7,
Zglp1, Pck2, Hsdl2, Gucy1a1, Ly6m, Ccdc175, Gng4, Dock2, Nfic, Rilp, Sned1, F13a1, C77370, Dlk2, Nemp2, Cpne5, Whrn, Zbtb32, Timm29, Entpd7, Nfix, Myh13, Slc14a2, Tymp, St3gal4,
Acss3, Aqp12, Lrit2, Dyrk4, Sf3a2, Prkar2a, Cd320, Ctsf, Bag5, Pex11g, Garin3, Pars2, Rp1, Rock2, Rarb, D8Ertd738e, Or6c201, Hyal5, Dcc, Fbxl19, Trim68, Clec12a, Pex11b, Aatk, Ambn,
Depp1, Rcc2, C2cd4b, Cdk18, Them6, Zscan18, Vmn1r247, Gm10486, Il10, Ksr2, Nat9, Gm9790, Pramel51, RHOX3B, Or51a10, Gm10487, Acsm2, Tlcd3b, BC026439, Adam3, Rab3ip, Pals1, Dmrtc1a, Zfp831, Saraf,
Ppp2r2c, Dlec1, Cd163, Snrpd1, Ulk4, Emb, Cylc2, Il4ra, Zfp930, Syf2, Lnx2, Or6f1, Taf1d, Fuca2, Pstpip1, Arf4, H2aj, Morf4l2, Cyp3a57, Vegfd, Tyw1, Mfsd12, Kdm1b, Wasf3, Arap1,
Elp4, Adam19, Or8b57, Bmper, Agps, Ttc7b, Atg3, Imp4, Tcirg1, Hsd3b4, Il18rap, Ddx54, Dnaaf6rt, Zcchc12, Marchf2, Ces1f, Klrg1, Gm10230, Svs3a, Narf, Smg9, Ctsll3, Tas2r114, Mtm1, Cntnap5c,
Rmi1, Pira6, Efemp1, Cdk12, Crnn, D630003M21Rik, Vmn1r11, Adam6a, Dmrtc1c1, Vamp2, Shisa5, Ednra, Grik2, Dpysl3, Ankhd1, Cdadc1, Ap1m2, Secisbp2l, Grik5, Pin4, Or6e1, Gpbar1, Trpv1, Jade1, Sult1a1,
Gmcl1, Ago3, Prb1c, STRA13, Ncoa1, Gata1, Cactin, Allc, Ceacam9, Zdbf2, Wsb2, Fads2b, Gm5168, 1700010D01Rik, Vps52, Casc3, Znhit3, Fmo2, Sdsl, Cul4a, Matk, Apoa5, Trmu, Or52r1b, Dcaf1,
Bcl11a, Tbc1d9, Phf21b, Ppp6r3, Arhgef18, Frmd8, Prrg2, Llgl2, Bpifb4, Klra10, Prkacb, Scrt1, Krtap9-20, Itga11, Epgn, Cyp17a1, Spry4, C5ar1, Fmo4, Bnip5, Kcnu1, Or2y12, Ccdc124, Pot1a, Slc4a9,
Reps2, Tcam1, 4921517D22Rik, Etl4, Pax4, Prkn, H4c6, Cyp4v3, Cyp51, Ddx25, Igf2bp1, Rnase13, Gm10670, Ccdc185, Lysmd3, Uts2, Sipa1l1, Lrrc10, Mms19, Lif, Ptger4, Riok1, Helb, Csrp2, Orc4,
Mlf2, Gramd1c, Vmn1r14, Muc2, Cd55, Hhip, Wbp1l, Spmip8, Oser1, Omt2a, Bcl2a1c, Ciz1, Slc67a1, Armc10, Rpe65, Spink4, Slc14a1, Adamts19, Taok2, Elmod3, Pacrg, Zic2, Fras1, Pinlyp, Tsc1,
Abcf2, Lpcat3, St6galnac1, Ctsh, Vmn1r93, Pter, Me2, Tdrkh, Gjc3, Slc4a2, 1700034J05Rik, Nrf1, Nfe2l1, Gm6222, Ifi27l2a, Adam23, Plod1, Leng9, Acad10, Or8k3, Svs4, Lrrc45, Nppa, Ranbp3l, Rnf19a, Znrf1,
Zfp819, Ttc29, Ankrd37, Septin12, Esrrb, Krtap9-21, Plekhm2, Hexd, Atp23, Polr1d, Asb11, Msmo1, Prelid1, Pdgfra, Ripor1, Parp9, Psmd3, Madcam1, Sfxn2, Rnf214, Lrrc49, Ppcs, Agpat1, Spata31e2, Sdr9c7,
Jrk, Sidt2, Hacd1, Pou2af1, Atrx, Lrrn4, Cbx7, Tspan11, Tas2r117, Thoc3, Mageb4, Tppp3, Ubtd2, Nr2e1, Slc26a11, Mrpl3, Or56a3b, Pigyl, Col6a5, Gps2, Zfp703, Vps37b, Sntn, Sack1a, Ubox5,
Zfp384, Dbi, Foxj1, 1700010B08Rik, Rspo1, Zfp708, Dlc1, Gm5169, Apex2, Pcdh1, Gngt2, Ly6f, Prss27, Mdga1, Tomm5, Cers2, Brs3, Gm10058, Mrtfa, Sec14l2, Poll, Vmn1r114, Crct1, Cyb561d2, Zdhhc25,
Gabrb3, Poln, Atp8b5, Nt5c2, Rundc1, Csk, Rps6kb2, Hbb-b2, Dapk1, Tpx2, Cd244a, Creb5, Hspa4, Pkd2l1, Tekt3, Erc2, Or51l14, Chka, 4831426I19RIK, Ptprn2, Zfp985, Caps2, Gsc, Or51a5, Pcid2,
Serp2, Grik4, Dram1, Nat8f1, Rps27rt, Klf13, Hey1, Kri1, Tmt1a3, Dtnb, Kcnt1, Cpne1, Gpr35, Tst, Got1l1, Cyp4f37, Gm10096, Rspo4, Metrn, Or5b96, Sypl1, Lrrc14, Scin, Relt, Otoa,
Cxcl17, Kcnrg, Shkbp1, Fpr-rs6, Mrpl16, Grm1, Gjb5, Pdzd4, Gpc3, Sufu, Gpm6b, Pgpep1, Nmd3, Pramel17, Sntg2, 2310079G19Rik, Aplnr, Nelfb, Pm20d2, Mpc1, Vmn2r3, Gabrr2, Zdhhc9, 1700012A03Rik, Adamts18,
Sdhaf1, Me1, Slc13a4, H4c2, Dll3, Tmem132a, Dmrtc1c2, Creb3l1, Tcf25, Calhm2, Fhl2, Ndufa9, Fbxo48, Dock1, Mutyh, Nectin3, Hoxd13, Psma2, Ube2e1, Haus7, Cry1, Arhgef2, Opa3, Tas2r110, Oog1,
Creld2, Vmn1r45, Slc13a5, Oasl1, Stra6, Cacnb4, Btbd18, Lzts1, Stk17b, Actg2, Vsig2, Slc1a2, Drc7, Mybpc3, Bpifa5, Bloc1s1, Rln1, Decr1, Nppc, St8sia2, Teddm3, Serpina3i, Wnk1, Mpst, Slc33a2,
Gp9, Fbxl6, Or13a28, Ces1g, Chrm5, Ptk2b, Mrps26, Selenbp2, Gdf11, Rbm19, Serpinb6c, Zpld2, Wnt10a, Pigx, Ctsj, Tuba1c, Dtd2, Gstt3, Cdhr3, Slc2a12, Il1rapl2, Sh3pxd2b, Rasa3, Cntln, Sim1,
Atp11a, Sppl2b, Spock2, C1ql2, Psme3, Lmntd1, Homer2, Trim11, Unc80, Satb1, Inmt, BC005537, Tmem121, Abhd17b, Rsf1, Gm5934, Samd4, Cep112, Coq5, L3mbtl1, Sez6l, Rbfox1, Mcmdc2, Or7g22, Trim35,
Gstm7, Lox, Ano6, Or5m11, Camk2a, Ovol2, Rbl1, Ankfn1, Adar, Flvcr2, Ccl20, Tnfsf13, Rab27a, Zkscan4, Dhrs4, Zfp568, Folh1, Vamp1, Uqcrc2, Or7d9, Grk1, Lmbrd2, Wdr74, Trappc9, Spata20,
Pip4k2a, Btbd35f5, Vma22, Ovch2, Fbxl4, Bud31, Zfp790, Slc17a3, Btbd35f4, Scarb1, Pirb, Fastkd5, Hdc, Tmem59, Hspb7, Ddx39b, Or5e1, Or4n5, Serpinf2, Vmn1r196, Mesd, Mcm6, Zfas1, Trpm3, Calhm4,
Pigu, Hes6, Casq2, Il7r, Odad3, Med29, Umps, Macf1, Abi3, Mmp12, Cyth3, Tef, Or9s15, Upk2, Sval3, Vmn1r258, Kif1a, Pdzrn4, Golph3, Serpina1e, Grhl1, Dus1l, Luzp1, Sstr2, Fam13a,
Or5h17, Gpr21, Svs6, Dnai1, Bcl2l2, Gm16405, Kcnk12, Coxfa4l2, Kpna3, Lamc1, Ube2h, Or51a6, Gm4297, Lgr5, Zfp267, Srsf12, Fhdc1, Polr2e, Cbr2, Fzd2, Gm16430, Mal, Capg, BC028528, Gfra3,
Smarcc2, Epb41l1, Tmco6, Zfp940, ABPB, Tor1aip1, Btbd35f11, Dxo, Slc25a25, Or2d4, Gprasp3, Scd3, Gal3st3, Klk15, Pth1r, Osbpl9, Tmem63a, Xrcc1, Atp5mk, Ormdl1, Stmnd1, Slc44a5, Ubp1, Lce1m, Ftdc2,
Myl2, Pls3, Tmsb15a, Bkgd, Zfp523, Slc43a3, Pms1, Cmah, Rnf41, Lpcat4, Garin5b, AU040320, Klrb1c, Npff, Mtpn, Brd2, Or2y1b, LOC100502953, Tcea3, 1700020A23Rik, Clec4b2, Cep131, Rnf44, AY761185, Urah,
Il27, Acbd4, Incenp, Spata32, Epas1, Cga, Fip1l1, Brpf3, Or8b56, Wdr7, Vmn2r58, BC030307, Rybp, Rlim, Slc10a2, Pdap1, Zdhhc15, Ntm, Lrrc9, Or8s16, Ect2l, Ciao1, Cox18, Fkbp11, Tor1aip2,
BC060267, H2-M5, Sestd1, Lrrn3, Nrep, Gm614, Dnase2a, Kyat3, Spen, Pdyn, Tmem230, IL1F9, Cilp, Slx, Kdelr1, Usp38, Gja5, Rnase12, Acaca, Mesp1, Ttc1, Scimp, Magi2, Tceanc2, Ddx3x,
Csde1, Haus3, Lat, Ampd1, C2cd4d, Pros1, Bri3bp, Idh1, Cimap1b, Ipo13, B3galt4, Tmem247, Crispld1, Prpf38a, Plpp7, Tfpi, Fyco1, Rufy3, Ubxn4, Zfp516, Ccdc77, Zfp36l2, Zfp408, Wiz, St6galnac3, 1700003F12Rik,
Actrt3, Gm4836, Arhgap40, Hexim1, Rhox3e, Rcbtb2, Prelp, Elovl1, Scml4, Kcng4, Cdkl2, Slc30a6, Cdkn1c, Aamdc, Epb41l2, Nkd1, Or9k2, Evl, Snx2, Zeb1, Apol10b, Gm6121, Or2f1b, Btg1, Nckap5,
Muc15, Nudt16l2, Csnk2a2, Polr3d, Nlrp3, Pimreg, Ntn3, Pkp2, Vps29, Mmp14, Ptges3l, Or6c5c, Ltbp4, Klk8, Tlr2, Cep89, Iqgap2, Spib, Slc25a35, Frem1, BC100530, Pola2, Cimip2a, Sppl2a, Rpp21,
Cyth2, Rdh19, Xdh, Idh3a, Arhgap1, Tubb6, Or5au1, Tnpo2, Anln, Cdcp3, Rhox3c, Shf, Tcof1, Krt2, Polg, Cib4, Zfp61, Krtap17-1, Tmem273, Slc35d2, Stag2, Pf4, A530016L24Rik, Ubash3b, Sorbs1,
Fhl5, Lysmd4, Or8g55, C86695, Prss44, Zswim8, Rnf32, Eif4g2, Lsm4, Mpv17l2, Ccna1, Rin3, Chrm3, Atad1, Myh6, Miip, Lin7a, Hnrnpk, Dync1i2, Lrrc66, Gtse1, Myef2, Oosp2, Epn3, Cmtm3,
Rab18, Slc35a5, Tesl1, Or6c208, Cntrl, Lingo2, Ly6d, Ninj1, BC026782, Ttpal, Rhbdl2, Slc22a14, Rnasek, Sack1b, Acot7, Slc8a2, Prc1, Thpo, Pcdh9, Hrh2, Or8c9, Wdfy3, Ncdn, BC061237, Or2f1,
Ager, Nupr2, Xpo5, Nek4, Tmem132b, Eefsec, Smagp, Bst1, Btbd35f18, Pdcd10, Parp10, Tmem94, 1700011L22Rik, Polr3c, Vstm4, Taf5, Dkk3, Nr4a2, Pkdcc, Mrgpra2b, Serpina1c, Dppa4, Tnk1, Plpp2, Clu,
Lima1, Il17ra, Ankrd53, Ubr4, Haao, Erlin2, Cst11, Gldc, Tmf1, Smim1, Galnt10, Cltb, Ttc33, Cks1brt, 4933412E24Rik, Gm10665, Adamtsl3, Gal, Sar1a, Evi2a, Tceal6, Srrm1, Defb6, Hip1, Mcee,
Vmac, Rasgrp3, BY080835, Nrip3, Pnmt, Scn4b, Ang4, H2-M3, Medag, Cimip2b, Polh, Slc15a5, Tcf19, Fgb, Cops3, Itpk1, Mrpl32, Gpr83, Il23a, Cbl, Cep72, Rgs3, C1qtnf1, Bhmt2, Iah1,
Plod2, Gp1bb, Cyp2c37, Or51f5, Or5o1, Zfhx3, Ecm1, Slc49a3, Or10ad1, Lrrc34, Jph3, Gm5114, Tfcp2, Ube2z, Siglec1, Smn1, Psat1, Stab2, Mlxip, Esx1, Tom1l1, Dync1li2, Tada1, Noazfp, Sirt2,
Nt5dc2, Olfr257, Pkn1, Wwtr1, Rxrb, Adgrl4, Ngrn, Tcim, Idnk, Bik, Plxnb2, Rdh13, Bnip1, Dlg5, Gapdhs, Or12j3, Aimp2, Tmco1, Nek5, Cd8b1, Ptgdr2, Fgf5, Sptbn1, Kbtbd13, Antxrl,
Dmac2, Tmem239, Fcsk, Abhd12b, Grk3, Exd2, Zfp677, Gimap8, Rbm15, Zfp667, Dynlt4, Rhbdd1, Speer1h, Ocstamp, Nxnl1, Chmp5, Dntt, Smarcd1, Il18bp, Elmod1, Tssc4, Aspdh, Hdac10, Vmn1r250, Catsperg2,
Muc4, BC048679, Nlrc5, AW549877, Syde1, Gjc2, Plin3, Oosp3, Chct1, Fam53a, Vav2, Fam149b, Plpp4, Emcn, Asb18, Dmgdh, Tgfb1, Hykk, Bcl2a1b, Pramel39-ps, Cdc42, Ccdc125, Actr1b, Greb1, Krt13,
Mmp15, Pam16, Neurod2, Col22a1, Serpini1, Mndal, Samt2, Avil, Tmem59l, Kctd12b, Elovl2, Kif26a, Dusp11, Prr13, Trpm5, Bcl2l14, Rps18, Tnfaip6, Olfm1, Cfhr1, Neurog2, Coro2b, Tyrobp, Phf2, Elovl3,
Odf2, Suv39h1, Abca7, Gm9376, Colq, Slc7a10, Rbpjl, Lrriq1, Or5ak25, Ammecr1, Prss48, Noc3l, Or10j27, Fat4, Grpel1, Or2f2, Dnai7, Avp, Rragd, Smg1, Aox4, Slc7a8, Lat2, Krtap4-7, Or52b2, Lman1,
Klra5, Ralgapb, Insl3, Ttc16, Plec, Gm5941, Gas1, Vsig1, Rnf152, Pparg, Or4k36, C1ql1, Ifnar2, Dhx32, Acvrl1, Bcar3, Sh3bgrl3, Wfdc11, Msgn1, Apol11b, Hs3st3b1, Cdk2, Sorcs3, Sh3kbp1, Tpsg1,
Mcur1, Scgb2b20, Acad11, Ca11, Tmem167b, Ube2d2a, Cln6, Zkscan17, Akap19, Kctd15, Usp15, Ppcdc, 1700001F09Rik, Sema6b, Kcnk18, Krtap13-1, Ash2l, Or56a3, Spata22, Ptrh1, Gm10375, Cfap77, Pira1, Farp2, Rack1,
Ccdc121rt2, Ppp4r2, Gnb5, Snx27, Slc39a9, Palld, Svs3b, Slc25a30, Mims1, Krt42, Bspry, Kcnh2, Nr1d1, Sys1, Paf1, Cenatac, Krt14, Btbd35f17, Clec4e, Pnma1, Coq7, Gm14525, Mtcp1, Plekhh2, Prb1b,
Usp51, Tfap2a, Cox8b, Fam167b, Slc33a1, Abcb11, L1cam, Cyp4a14, Slc45a4, Arl3, Btbd35f14, Marchf8, Setd4, Cldn17, Ndufa2, Gm14819, Vmn1r80, Spata31d1b, Cyren, Hsd17b2, Pcsk2, Med10, Gm2030, Ptprj, Nanos1,
Ucp2, Dhrs11, Grik1, Rgs11, Alg8, Glycam1, Yipf2, Evi5l, Psen2, Etfrf1, R3hcc1l, Ssbp1, Tmem240, Mbl1, Il19, Nox4, Tnfsf14, Cdh12, Bhlhe41, Aptx, Tgtp1, B3gat1, Josd2, Ftl1, Zc3h14,
Wscd1, Tgfbi, Mcpt2, Csnk1e, Slc37a4, Mrps14, Acaa1b, Or5an6, Fam219a, Rhobtb2, Six3, Slxl1, Adam6b, Spdl1, Mobp, Ldaf1, Aco2, Fads2, Bpifa1, Dnajc25, Gm1993, Gck, Map4k2, Fzd8, Cldn18, Ift20,
En2, Nosip, Cyp7b1, Pikfyve, Med19, Tas2r123, Trim52, Nprl2, Zscan10, Matn2, Sesn1, Lman2l, Tmem150b, Map3k9, Ptch1, Tra2b, Camsap3, Slc6a21, Ralyl, Btbd35f10, Arrb1, Vmn1r121, Med4, Rhox3f, Nps,
Pcyt1b, Btbd35f20, Zfp9, Ppan, Nanos3, Cdc50a, Fem1a, Efcab14, Tbc1d14, Snx7, Csnk2a2ip, Clec4a3, Pfn2, Tas2r126, Panx3, Agtr1a, Bsph1, Tbr1, Ptpn7, Mustn1, Gpx2, Ncf4, Prr5l, Brca2, Anxa3,
Lrrc23, U46068, Me3, Cpxcr1, Cfap61, Mep1b, Mospd2, Pramel25, Rbfox2, Pdia2, Il13ra1, Ccl9, Zfp157, Smim5, Opn3, Lrg1, Gm4884, Kcnip1, Timm8a2, Plin2, Ano5, Nhsl3, Tnks, Rabep1, Zbtb42,
B230217C12Rik, Gse1, Ugt1a10, Lilra6, Or2h2c, Mageb6b1, Rad9b, Trim31, Numa1, Tlr7, Klf16, Hnrnpr, Clspn, Cnot2, Tgtp2, Slc2a9, Csrnp3, Rbm12, Fads6, Slc27a1, Katnb1, Tmem9, Rusc2, Nfatc2, Socs5,
Taf6l, Or1j4, Hpf1, Chst3, Erh, Ndn, Gk, Ebi3, Prss51, Yes1, Mrgpra2a, Arhgef25, Arhgap11a, Fam169a, Trim58, Dgkb, Pfkfb1, Zfp280c, Chaf1b, Capn3, Endov, Or1e25, Mapk8ip2, Prl8a1, Or13n4,
Lrrc74a, Alg12, Sipa1, Slc4a5, Lims2, Dhx40, B3gnt3, Or13j1, Rab27b, Tnfrsf11b, Or52h9, 1700030J22Rik, Tmem40, Trarg1, Atp2b4, Snai1, GMCL1L, Efnb3, Atp6v0e2, Slc2a10, Apbb2, Ifi203, Dpp6, Vmn2r61, Ccdc40,
Upk3a, Rcsd1, Wnk4, BC061212, Nkx3-2, Tas2r130, Btbd35f7, Hand1, Pcsk7, Lamp3, Pcdha9, Prss50, Efs, Actrt1, Cwc25, Syngr2, Nr1d2, Cfap36, Abcb9, Trim21, Ip6k3, Mgat5b, Rassf9, Speer1m, Dedd,
Adcy4, Gm4736, Itga1, Slc8a3, Tns3, Arhgef10l, B3galt5, Or51i1, Galnt5, Rps27, Btbd35f28, Cnn2, Acvr2b, Rpl3, Sardh, Alkal2, Hspb2, Sds, Cxcl11, Tspo2, Btbd35f2, Snu13, Trh, Pbk, Rnase6,
Lama4, Itpka, Tm4sf1, Mxi1, Gm2012, Tpmt, Ndufs6, Tomm40, Zfp707, Sbk1, Anapc1, Actrt2, Nudt22, Vamp8, Emc6, 4933411K16Rik, Adgrb3, Pcdhb10, Or9g3, Sdad1, Esrrg, Mcoln2, Ddx43, Adamts16, Cdc50b,
Wnt8b, Pcdh7, Bhlha15, Apol10a, Svs5, Or4f58, Cryab, Naprt, Tril, Cbfa2t3, Rbm22, Btbd35f12, Pik3r1, Lce1g, Tsen15, Rps28, Chrdl2, Or5w17, Ube3b, Fam76a, Slc52a3, Tnfaip3, Cdc42bpg, Smurf2, Tm6sf1,
Tmem163, CK137956, Pcp4l1, Nckap1l, Tgfbr3, Ffar3, Il1f10, Pdcl, Gm10147, Zfp13, Gabre, Skp2, Pigz, Cdh6, Micu2, Fbf1, Csgalnact2, Mrpl36, Slc5a8, Btg2, Ascc2, Dnajb4, Tacr1, Zranb1, Lrrc14b,
Efcab5, Prkag2, Has1, Gm14632, Npas2, Shoc2, Spin2d, Stfa1, Cenpv, Tex44, Eral1, Ccdc162, Zswim6, Fst, Phf8l, Fktn, Rad51, Abtb3, Klrb1a, Bbip1, Diaph3, Lman1l, Evi2b, Fbxo39, Shroom4,
Ints3, Cdx2, Grm7, Dock3, Coa8, Sybu, Hoxb2, Pex39, Ctrb1, Zfp958, Carmil3, Gm5935, Atxn10, Hbb-b1, C87977, Psrc1, Gm10488, Rnf24, Ric8a, Clec2l, Dlgap1, Gfpt2, Glb1l3, Gzmm, Or6ae1,
Ptpn4, Tmem97, Scgb2b2, Trnt1, Nxph4, Ifi44l, Pla2r1, Trim40, Aadacl2, Fbxl13, Notch3, 9130008F23Rik, Sema3f, Nsun7, Klhl20, Proc, Gngt1, Kctd10, Ctcfl, Plg, Phactr3, Ppp1r3f, Zbtb18, Or10ad1b, Ppip5k2,
Vmn1r126, BC147527, Cacng3, Prrc1, 4930503L19Rik, Plcd1, Kifap3, Mafb, Gpr62
